Set: activating transcription factor binding (GO:0033613)
Species: Caenorhabditis elegans
Database: WormEnrichr library GO Molecular Function GeneRIF
Set type: genes linked to the term through PubMed papers that mention both

Genes (36):
- atf-2 (Transcription factor atf-2)
- atf-7 (Transcription factor atf-7)
- atfs-1 (Stress activated transcription factor atfs-1)
- bli-3 (Dual oxidase 1)
- ces-2 (Transcription factor ces-2)
- crh-1 (CREB homolog crh-1)
- crtc-1 (CREB-regulated transcription coactivator 1 homolog)
- daf-16 (Forkhead box protein O)
- daf-19 (RFX-like transcription factor daf-19)
- dsh-2 (DiSHevelled related)
- elt-2 (Transcription factor elt-2)
- elt-3 (Transcription factor elt-3)
- fbf-1 (Fem-3 mRNA-binding factor 1)
- gcn-2 (Eukaryotic translation initiation factor 2-alpha kinase gcn-2)
- glp-1 (glp-1/Notch intracellular domain)
- haf-1 (HAlF transporter (PGP related))
- hcf-1 (Host cell factor homolog hcf-1)
- hel-1 (Spliceosome RNA helicase DDX39B homolog)
- hif-1 (Hypoxia-inducible factor 1;PAS domain-containing protein)
- hlh-1 (Myoblast determination protein 1 homolog)
- lin-3 (EGF-like domain-containing protein;Protein lin-3)
- lit-1 (Serine/threonine kinase NLK)
- mom-2 (Protein mom-2)
- nhr-25 (Nuclear hormone receptor family member nhr-25)
- pal-1 (Homeobox protein pal-1)
- pmk-1 (Mitogen-activated protein kinase pmk-1)
- pmk-3 (Mitogen-activated protein kinase pmk-3;mitogen-activated protein kinase)
- pop-1 (Protein pop-1)
- skn-1 (BZIP domain-containing protein;Protein skinhead-1)
- snpc-4 (snRNA-activating protein complex subunit 4 homolog)
- sys-1 (Beta-catenin homolog sys-1)
- tub-1 (Tubby protein homolog 1)
- unc-3 (Transcription factor unc-3)
- unc-55 (Nuclear hormone receptor unc-55)
- unc-62 (Homeobox protein unc-62)
- wrm-1 (Armadillo repeat-containing protein wrm-1)
